Gene list: tnfrsf1a
Organism: Homo sapiens
Source: Harmonizome dataset GeneRIF Biological Term Annotations
Set type: biological term
Association: gene-biological term associations from literature-supported statements describing functions of genes
Measurement: association by literature curation
tumor necrosis factor receptor superfamily, member 1A. The protein encoded by this gene is a member of the TNF-receptor superfamily. This protein is one of the major receptors for the tumor necrosis factor-alpha. This receptor can activate NF-kappaB, mediate apoptosis, and function as a regulator of inflammation. Antiapoptotic protein BCL2-associated athanogene 4 (BAG4/SODD) and adaptor proteins TRADD and TRAF2 have been shown to interact with this receptor, and thus play regulatory roles in the signal transduction mediated by the receptor. Germline mutations of the extracellular domains of this receptor were found to be associated with the autosomal dominant periodic fever syndrome. The impaired receptor clearance is thought to be a mechanism of the disease. [provided by RefSeq, Jul 2008] (NCBI Entrez Gene Database, 7132)

Genes (15):
- CD6 (CD6 molecule)
- GPC5 (glypican 5)
- IL12A (interleukin 12A)
- IL23R (interleukin 23 receptor)
- IL7R (interleukin 7 receptor)
- IRF8 (interferon regulatory factor 8)
- MEFV (MEFV innate immunity regulator, pyrin)
- MVK (mevalonate kinase)
- NLRP3 (NLR family pyrin domain containing 3)
- RGS1 (regulator of G protein signaling 1)
- SERPINE1 (serpin family E member 1)
- STAT3 (signal transducer and activator of transcription 3)
- TNF (tumor necrosis factor)
- TNFRSF1A (TNF receptor superfamily member 1A)
- TNFRSF1B (TNF receptor superfamily member 1B)
